ZNF732 (zinc finger protein 732)
Homo sapiens, ChEA3 tissue library, colon

Content: genes co-expressed with the factor in samples of this tissue

Co-expressed genes (300):
RP11-428P16.3 OR2J4P MTND4LP18 RP11-174C7.1 ZDHHC20P4 VN1R74P RP11-164A6.1 OR4A1P MTCO1P17 CSN1S2AP IGKV2-19 OR4C10P RP13-643D4.1 RP11-87N24.1 SMPD4P2 AC092570.3 HMGB3P5 SOST CYP2C44 ZNF736P10Y AC018892.8 HAUS6P2 RP11-232D9.1 OR51C4P CDY5P
CDY9P MTCO3P30 OR5M4P RP11-168P6.2 CTB-147N14.7 OR6C72P RAP1BP3 RP11-14J7.1 USP9YP5 TOPORSLP KRT18P50 UBE2V1P11 RP11-475E11.2 CTC-661I16.2 PRDX3P3 RP11-361F19.1 RPL17P3 KRTAP1-1 RP11-1003J3.1 ELOCP23 CYCSP5 RPSAP65 PAX1 RP11-468N14.1 IFITM8P
MTND4LP26 RP11-115M14.1 RP3-364H10.1 RP11-82O2.2 MTND4P29 MTATP6P30 RP11-526K21.2 ATP5PFP1 OR10G9 SCGB1D5P ALG1L15P RP11-235G24.2 RP11-415H23.4 SPINT3 TRMT112P4 CTB-16J4.1 RP11-402D21.3 RP11-598O12.1 IGHVII-74-1 ISCUP1 RP11-795A2.2 CFTRP1 AP000275.64 KCTD9P4 ATP5MC1P8
RP11-430A19.2 RP11-195C7.3 AC004941.5 GSTA12P RBMY2AP ELL2P2 DNAJC19P7 PROP1 SUMO2P7 AP1S2P1 AC009237.4 EEF1B2P5 RP11-56O18.1 AC011155.1 AC093106.6 RNF6P1 RP11-372E1.7 RP5-964H19.2 RP11-640N20.9 RBMY2CP RBMY2DP NLRP9P1 CTD-2014N11.2 RP11-417J1.3 RP11-301A5.2
APOOP3 OR6N2 RP11-60C6.3 RP11-492C2.1 C11orf40 AHCYP5 FAM197Y4 RP11-299H22.3 RP11-287J9.1 TMEM256P2 CTD-2015H6.2 RP11-288C17.3 TECTB MIX23P5 RP11-420B22.2 TRGVB AC006335.2 KB-1562D12.2 AP000445.2 CCER1 SETP21 TERF1P5 RP11-313M3.1 OR7E21P RP11-247I13.6
UBE2V1P5 LARP7P4 OR7E24 EEF1A1P37 KRT43P CYP4F9P RP11-449H3.2 B4GALNT2P1 PRG3 DUXAP3 RP11-25D10.2 TAB3P1 ANKRD26P3 RPL23AP62 PDLIM1P1 TBCAP2 RPL31P33 GOLGA6L16P PRAMEF25 MEI4 RBMY2WP RP11-719K4.7 OR1N2 KRT8P27 VN1R93P
MTCYBP24 CR848007.5 PLCZ1 RP11-831F12.4 MXRA5Y LYZL4 RBMY2XP RP11-674E16.1 RP11-702C7.2 RBMY2BP MTND1P18 ECT2L RP11-18O11.1 RS1 RP11-318G8.2 RP11-151H2.1 RP11-162O14.1 RP11-162O14.2 CTD-2014N11.1 RP11-696L21.2 MAP1LC3BP1 RPL7P52 CYCSP11 RP11-3B12.4 RP11-134L4.2
RP13-644M16.3 AC007919.19 C4orf51 FAM8A3P RPS24P18 BNIP3P34 IGKV2D-19 KERA PHKBP2 MRPS10P2 PYHIN5P RP11-269M20.2 RP11-84O12.3 TRPC7 RP11-114M5.3 CTD-2014N11.3 RP11-163O19.10 RP4-675G8.3 RP11-697N18.2 PEBP1P3 RP11-1029F8.1 CRIPTOP4 SPATA4 AC068287.1 SPDYE19P
RP11-345J4.1 PSMC1P12 SKP1P3 RP11-195C7.2 RP1-272E8.1 OR51A3P RP4-673D20.6 RP11-131J4.12 RP11-402G3.4 USP9YP29 HSPE1P16 MEMO1P5 FRG2B FDPSP5 CTC-461H2.3 FARSBP1 UBQLNL SEC63P2 RP11-107C16.2 ARPP21 HMGB1P30 TTLL8 RP11-409K15.1 RP11-231E6.3 CISD1P1
AC097713.5 RP11-423E7.1 RP11-312J18.7 LEUTX RP1-39G22.4 RP11-1E11.2 OR56A1 AC004158.1 PAICSP3 ANKRD26P2 RP11-677O4.4 AC072061.2 PNPT1P2 RP11-570J4.1 NF1P1 TPT1P3 OR4N2 UCP1 TPM4P1 RP11-747H7.1 RP11-29O13.1 RP11-178A10.3 GU182352.1 RP11-567O18.1 KLRF2
UGT2B25P RP3-412A9.12 CR769776.3 OR10V2P RP11-1042B17.2 ASB15 TRIM51HP UBE2V2P3 AC104698.2 YPEL5P2 RP11-629B11.4 AC004159.1 HNRNPA3P16 SIGLECL1 SLC7A13 RP4-682E18.1 TARDBPP2 AC007899.3 RP11-274J15.2 AC009961.5 AC108925.1 RP11-544A12.5 RPS12P18 RPS7P5 RP11-291C6.1
TOB2P1 RP11-123C5.5 AC007325.1 GTF2IP8 RP11-83A24.1 TRIM49D1 RP11-391J13.1 RP11-214J9.1 RP11-1166P10.7 AC078899.3 CDY4P TRIM48 PMCHL1 ADIPOR1P1 AC073264.10 RP11-628J14.1 PSMC1P7 RPSAP4 TRIM50 FABP5P6 ANKRD62P1 GPR32 GOT1L1 DUSP13B RP11-183K14.1
